MIR17HG (miR-17-92a-1 cluster host gene)
Homo sapiens, LncTarD

Positively regulated targets (2):
- miR-142-3p: Non-small cell lung cancer, DNA methylation, cell migration(-);cell invasion(-); PMID 32228546
- RELA (RELA proto-oncogene, NF-kB subunit): Colorectal cancer, ceRNA(miR-375), cell proliferation(+);cell invasion(+); PMID 31409641

Negatively regulated targets (2):
- BACH1 (BTB domain and CNC homolog 1): Non-small cell lung cancer, cell migration(-);cell invasion(-); PMID 32228546
- BLNK (B cell linker): Colorectal cancer, ceRNA(miR-17-5p), cell proliferation(+);cell invasion(+); PMID 31409641
